Organism: Canis lupus familiaris
Source: Gene Ontology annotations
Aspect: biological process
Evidence codes: IEA electronic annotation

Genes annotated directly (1):
- STRA6 (signaling receptor and transporter of retinol STRA6): involved in, IEA

GO term: alveolar primary septum development
The progression of a primary alveolar septum over time, from its formation to the mature structure. A primary alveolar septum is a specialized epithelium that surrounds the saccule as it forms.
Identifier: GO:0061143
Parent terms: is a lung epithelium development; part of lung saccule development
